microRNA set: Flemming body (GO:0090543)
Species: Mus musculus
Database: miEAA, GO Annotations indirect mature

microRNAs (38):
mmu-miR-124-3p, mmu-miR-125b-5p, mmu-miR-129-5p, mmu-miR-133b-3p, mmu-miR-15a-5p, mmu-miR-17-5p, mmu-miR-181a-5p, mmu-miR-210-3p, mmu-miR-223-3p, mmu-miR-23b-3p, mmu-miR-290a-5p, mmu-miR-292a-5p, mmu-miR-297a-5p, mmu-miR-301b-3p, mmu-miR-30e-5p, mmu-miR-329-3p, mmu-miR-33-5p, mmu-miR-340-5p, mmu-miR-34b-5p, mmu-miR-362-3p, mmu-miR-425-5p, mmu-miR-450b-5p, mmu-miR-452-3p, mmu-miR-465a-3p, mmu-miR-465b-3p,
mmu-miR-465c-3p, mmu-miR-466i-3p, mmu-miR-5101, mmu-miR-539-5p, mmu-miR-541-5p, mmu-miR-669g, mmu-miR-703, mmu-miR-706, mmu-miR-743a-3p, mmu-miR-743b-3p, mmu-miR-758-3p, mmu-miR-7b-5p, mmu-miR-9-5p
